Organism: Mus musculus
Source: singleCellBase
Tissue: Kidney

Markers, PMID 30283141 (1):
Vil1

Cell type: Proximal cells, Kidney
Subtypes: Proximal brush border cells
Papers: Single-cell transcriptomics of 20 Mouse organs creates a Tabula Muris
